Compound: beta-Ecdysone
Species: Homo sapiens
Database: DSigDB
Evidence: PubChem bioassay activity

Targets (1):
- GSTO1 (glutathione S-transferase omega 1)
